Organism: Rattus norvegicus
Source: miEAA, MNDR precursor

microRNAs (29):
rno-mir-125a, rno-mir-130a, rno-mir-136, rno-mir-154, rno-mir-186, rno-mir-21, rno-mir-224, rno-mir-28, rno-mir-290, rno-mir-292, rno-mir-326, rno-mir-330, rno-mir-342, rno-mir-370, rno-mir-377, rno-mir-384, rno-mir-410, rno-mir-411, rno-mir-421, rno-mir-488, rno-mir-494, rno-mir-505, rno-mir-539, rno-mir-543, rno-mir-544,
rno-mir-615, rno-mir-708, rno-mir-758, rno-mir-876

microRNA set: Brain edema
